Cornelia de Lange syndrome 1
Caenorhabditis elegans, Alliance of Genome Resources disease annotations

A Cornelia de Lange syndrome characterized by facial dysmorphism, including low anterior hairline, arched eyebrows, synophrys, anteverted nares, maxillary prognathism, long philtrum, thin lips, and 'carp' mouth, in association with prenatal and postnatal growth retardation, impaired intellectual development, and, in many cases, upper limb anomalies that has material basis in heterozygous mutation in the NIPBL gene, which encodes a component of the cohesin complex, on chromosome 5p13.

Identifier: DOID:0080505
Synonyms: CDLS1
Parent terms: is a autosomal dominant disease; is a Cornelia de Lange syndrome
Evidence codes: IEA electronic annotation

Associated genes (1):
- scc-2 (Nipped-B-like protein scc-2): implicated via orthology, IEA based on NIPBL (Hsa), Nipbl (Mmu)
